# 1-(2-Methoxyphenyl)piperazine

Organism: Homo sapiens
Source: DSigDB
Evidence: ChEMBL activity

Targets (1):
- DRD2 (dopamine receptor D2)
